Organism: Homo sapiens
Source: Probes & Drugs

Targets (68):
- ANO1 (anoctamin 1): inhibitor
- HRH2 (histamine receptor H2): biochemical pActivity 5.81
- MC3R (melanocortin 3 receptor): biochemical pActivity 5.21
- LMNA (lamin A/C): biochemical pActivity 5.85
- CYP2C19 (cytochrome P450 family 2 subfamily C member 19): biochemical pActivity 7.3
- HTR1B (5-hydroxytryptamine receptor 1B): biochemical pActivity 5.34
- CKS1B (CDC28 protein kinase regulatory subunit 1B): inhibitor
- PMP22 (peripheral myelin protein 22): biochemical pActivity 4.47
- CHRNA3 (cholinergic receptor nicotinic alpha 3 subunit): antagonist
- ADRA1B (adrenoceptor alpha 1B): biochemical pActivity 5.49
- CYP3A4 (cytochrome P450 family 3 subfamily A member 4): biochemical pActivity 4.7
- OPRM1 (opioid receptor mu 1): biochemical pActivity 4.85
- CHRM4 (cholinergic receptor muscarinic 4): biochemical pActivity 5.54
- GPR183 (G protein-coupled receptor 183): cellular pActivity 5.18
- MEN1 (menin 1): biochemical pActivity 4.75
- ADRA2A (adrenoceptor alpha 2A): biochemical pActivity 5.51
- HTR1A (5-hydroxytryptamine receptor 1A): biochemical pActivity 5.16
- HTR1F (5-hydroxytryptamine receptor 1F): biochemical pActivity 7.82
- MTOR (mechanistic target of rapamycin kinase): cellular pActivity 4.63
- CYP2D6 (cytochrome P450 family 2 subfamily D member 6 (gene/pseudogene)): cellular pActivity 6.16
- SLC18A2 (solute carrier family 18 member A2): biochemical pActivity 5.7
- ALB (albumin): biochemical pActivity 4.44
- HTR2C (5-hydroxytryptamine receptor 2C): antagonist; biochemical pActivity 7.08; cellular pActivity 6.92
- EDNRA (endothelin receptor type A): biochemical pActivity 5.09
- HTT (huntingtin): biochemical pActivity 4.45
- ADRA2C (adrenoceptor alpha 2C): biochemical pActivity 5.51
- GPR65 (G protein-coupled receptor 65): cellular pActivity 5.58
- GPR35 (G protein-coupled receptor 35): cellular pActivity 5.08
- CHRM1 (cholinergic receptor muscarinic 1): biochemical pActivity 4.93; cellular pActivity 5.8
- CCKBR (cholecystokinin B receptor): biochemical pActivity 5.11
- CHRNA2 (cholinergic receptor nicotinic alpha 2 subunit): antagonist
- KCNK2 (potassium two pore domain channel subfamily K member 2): biochemical pActivity 4.72; cellular pActivity 4.78
- HRH1 (histamine receptor H1): biochemical pActivity 5.37
- DRD2 (dopamine receptor D2): biochemical pActivity 5.15
- HTR6 (5-hydroxytryptamine receptor 6): antagonist; biochemical pActivity 5.82; cellular pActivity 5.94
- DRD1 (dopamine receptor D1): biochemical pActivity 5.07; cellular pActivity 5.64
- FTL (ferritin light chain): biochemical pActivity 4.55
- ADRA1D (adrenoceptor alpha 1D): biochemical pActivity 5.49
- CHRNB4 (cholinergic receptor nicotinic beta 4 subunit): antagonist
- ACHE (acetylcholinesterase (Yt blood group)): biochemical pActivity 6.89
- TMEM97 (transmembrane protein 97): biochemical pActivity 4.79
- CHRM5 (cholinergic receptor muscarinic 5): biochemical pActivity 5.28; cellular pActivity 5.94
- CHRM3 (cholinergic receptor muscarinic 3): biochemical pActivity 5.22; cellular pActivity 5.78
- ARRB2 (arrestin beta 2): biochemical pActivity 6.57
- KCNJ6 (potassium inwardly rectifying channel subfamily J member 6): antagonist; biochemical pActivity 4.45
- CACNA1C (calcium voltage-gated channel subunit alpha1 C): biochemical pActivity 5.33; cellular pActivity 5.27
- CHRM2 (cholinergic receptor muscarinic 2): biochemical pActivity 4.94
- SLC6A4 (solute carrier family 6 member 4): inhibitor; biochemical pActivity 8.5; cellular pActivity 8.14; drug target
- ADRA2B (adrenoceptor alpha 2B): biochemical pActivity 5.51
- OPRK1 (opioid receptor kappa 1): biochemical pActivity 5.81
- HTR2B (5-hydroxytryptamine receptor 2B): antagonist; biochemical pActivity 5.3; cellular pActivity 4.82
- SIGMAR1 (sigma receptor chaperone 1): biochemical pActivity 6.07; cellular pActivity 6.49
- CX3CR1 (C-X3-C motif chemokine receptor 1): cellular pActivity 5.52
- ADRA1A (adrenoceptor alpha 1A): biochemical pActivity 5.49
- HPGD (15-hydroxyprostaglandin dehydrogenase): biochemical pActivity 5.45
- SLC29A4 (solute carrier family 29 member 4): inhibitor; biochemical pActivity 4.64
- HTR7 (5-hydroxytryptamine receptor 7): biochemical pActivity 6.0
- APLNR (apelin receptor): cellular pActivity 5.47
- HRH3 (histamine receptor H3): biochemical pActivity 5.14; cellular pActivity 5.14
- KMT2A (lysine methyltransferase 2A): biochemical pActivity 4.75
- GMNN (geminin DNA replication inhibitor): biochemical pActivity 4.85
- SLC6A2 (solute carrier family 6 member 2): biochemical pActivity 6.33
- SLC6A3 (solute carrier family 6 member 3): biochemical pActivity 5.36; cellular pActivity 5.18
- CNR1 (cannabinoid receptor 1): biochemical pActivity 5.71
- HTR2A (5-hydroxytryptamine receptor 2A): antagonist; biochemical pActivity 7.04; cellular pActivity 6.43
- KCNH2 (potassium voltage-gated channel subfamily H member 2): inhibitor; biochemical pActivity 6.08; cellular pActivity 5.26
- HTR1D (5-hydroxytryptamine receptor 1D): biochemical pActivity 7.82
- KCNC1 (potassium voltage-gated channel subfamily C member 1): blocker; biochemical pActivity 6.1; cellular pActivity 4.88

Compound: FLUOXETINE
